# nek1

Organism: Homo sapiens
Source: Harmonizome dataset GeneRIF Biological Term Annotations
Set type: biological term
Association: gene-biological term associations from literature-supported statements describing functions of genes
Measurement: association by literature curation

NIMA-related kinase 1. The protein encoded by this gene is a serine/threonine kinase involved in cell cycle regulation. The encoded protein is found in a centrosomal complex with FEZ1, a neuronal protein that plays a role in axonal development. Defects in this gene are a cause of polycystic kidney disease (PKD). Several transcript variants encoding different isoforms have been found for this gene. [provided by RefSeq, Dec 2010] (NCBI Entrez Gene Database, 4750)

Genes (7):
- NEK1 (NIMA related kinase 1)
- ATR (ATR checkpoint kinase)
- DYNC2H1 (dynein cytoplasmic 2 heavy chain 1)
- ATRIP (ATR interacting protein)
- CLASP2 (cytoplasmic linker associated protein 2)
- VDAC1 (voltage dependent anion channel 1)
- FEZ1 (fasciculation and elongation protein zeta 1)
